GO term: protein autoubiquitination
Species: Caenorhabditis elegans
Database: Gene Ontology annotations
Description: The ubiquitination by a protein of one or more of its own amino acid residues, or residues on an identical protein. Ubiquitination occurs on the lysine residue by formation of an isopeptide crosslink.
Identifier: GO:0051865
Synonyms: protein auto-ubiquitination; protein auto-ubiquitinylation; protein autoubiquitinylation; protein self-ubiquitination; protein self-ubiquitinylation
Parent terms: is a protein ubiquitination
Aspect: biological process
Evidence codes: IBA biological aspect of ancestor; IDA direct assay; IEA electronic annotation

Genes annotated directly (4):
- Y105E8A.14 (E3 ubiquitin-protein ligase): involved in, IEA
- pdr-1 (E3 ubiquitin-protein ligase parkin;RBR-type E3 ubiquitin transferase;Ubiquitin-like domain-containing protein): involved in, IDA PMID:16204351
- Y71H2AM.3 (E3 ubiquitin-protein ligase E3D): involved in, IBA
- ufd-2 (Ubiquitin conjugation factor E4 ufd-2): involved in, IDA PMID:15294159
